# RRP15

Organism: Homo sapiens
Source: miEAA, NPInter mature

microRNAs (7):
hsa-miR-1-3p, hsa-miR-132-3p, hsa-miR-141-3p, hsa-miR-212-3p, hsa-miR-369-3p, hsa-miR-513a-3p, hsa-miR-548x-3p
